# low tension glaucoma

Organism: Xenopus laevis
Source: Alliance of Genome Resources disease annotations
Evidence codes: IEA electronic annotation

An open-angle glaucoma characterized by increased intrinsic resistance to aqueous outflow without known secondary causes, an anatomically narrow anterior chamber angle, or elevated intraocular pressure compared to the average population. Normal tension glaucoma has symptom progressive decreased vision and progressive loss of peripheral vision.

Associated genes (28):
- crp.2.S (C-reactive protein, pentraxin-related, gene 2 S homeolog): marker via orthology, IEA based on CRP (Hsa)
- optn.L (optineurin L homeolog): implicated via orthology, IEA based on OPTN (Hsa)
- cav1.L (caveolin 1 L homeolog): implicated via orthology, IEA based on CAV1 (Hsa)
- crp.L (C-reactive protein, pentraxin-related L homeolog): marker via orthology, IEA based on CRP (Hsa)
- apoe.S (apolipoprotein E S homeolog): implicated via orthology, IEA based on APOE (Hsa)
- sod1.L (superoxide dismutase 1 L homeolog): marker via orthology, IEA based on SOD1 (Hsa)
- tbk1.S (TANK binding kinase 1 S homeolog): implicated via orthology, IEA based on TBK1 (Hsa)
- crp.4.L (C-reactive protein, pentraxin-related, gene 4 L homeolog): marker via orthology, IEA based on CRP (Hsa)
- tbk1.L (TANK binding kinase 1 L homeolog): implicated via orthology, IEA based on TBK1 (Hsa)
- optn.S (optineurin S homeolog): implicated via orthology, IEA based on OPTN (Hsa)
- apoe.L (apolipoprotein E L homeolog): implicated via orthology, IEA based on APOE (Hsa)
- crp.2.L (C-reactive protein, pentraxin-related, gene 2 L homeolog): marker via orthology, IEA based on CRP (Hsa)
- sod1.S (superoxide dismutase 1 S homeolog): marker via orthology, IEA based on SOD1 (Hsa)
- myoc.S (myocilin, trabecular meshwork inducible glucocorticoid response S homeolog): implicated via orthology, IEA based on MYOC (Hsa)
- bdnf.L (brain-derived neurotrophic factor L homeolog): marker via orthology, IEA based on BDNF (Hsa)
- bdnf.S (brain-derived neurotrophic factor S homeolog): marker via orthology, IEA based on BDNF (Hsa)
- edn1.S (endothelin 1 S homeolog): marker via orthology, IEA based on EDN1 (Hsa)
- tp53.L (tumor protein p53 L homeolog): implicated via orthology, IEA based on TP53 (Hsa)
- tnf.L (tumor necrosis factor L homeolog): implicated via orthology, IEA based on TNF (Hsa)
- tnf.S (tumor necrosis factor S homeolog): implicated via orthology, IEA based on TNF (Hsa)
- edn1.L (endothelin 1 L homeolog): marker via orthology, IEA based on EDN1 (Hsa)
- adrb1.S (adrenoceptor beta 1 S homeolog): implicated via orthology, IEA based on ADRB1 (Hsa)
- cav2.S (caveolin 2 S homeolog): implicated via orthology, IEA based on CAV2 (Hsa)
- cav1.S (caveolin 1 S homeolog): implicated via orthology, IEA based on CAV1 (Hsa)
- myoc.L (myocilin, trabecular meshwork inducible glucocorticoid response L homeolog): implicated via orthology, IEA based on MYOC (Hsa)
- adrb1.L (adrenoceptor beta 1 L homeolog): implicated via orthology, IEA based on ADRB1 (Hsa)
- tp53.S (tumor protein p53 S homeolog): implicated via orthology, IEA based on TP53 (Hsa)
- cav2.L (caveolin 2 L homeolog): implicated via orthology, IEA based on CAV2 (Hsa)

Identifier: DOID:13544
Synonyms: low tension glaucomas
Parent terms: is a open-angle glaucoma; is a optic nerve disease
